Organism: Homo sapiens
Source: Gene Ontology annotations
Aspect: molecular function
Evidence codes: IEA electronic annotation

Genes annotated directly (3):
- UBE2L3: enables, IEA
- UBE2L5: enables, IEA
- UBE2L6: enables, IEA

Further genes annotated to more specific terms (38):
- UBE2D3
- ATG10 (autophagy related 10)
- UBE2D2
- TAF1 (TATA-box binding protein associated factor 1)
- UBE2D4
- UBE2A
- BIRC6 (baculoviral IAP repeat containing 6)
- UBE2C
- UBE2Q2
- UBE2M
- UBE2O
- UBE2B
- UBE2NL
- UBE2Z
- UBE2Q1
- UBE2T
- UBE2E2
- CDC34
- UBE2W
- UBE2G2
- UBE2G1
- UBE2QL1
- UBE2K
- UBE2N
- UBE2I
- UBE2S
- UBE2J2
- UFC1
- UBE2H
- ATG3 (autophagy related 3)
- UBE2E1
- UBE2R2
- UBE2F
- UBE2J1
- UBE2E3
- UBE2U
- UBE2D1
- AKTIP (AKT interacting protein)

GO term: ubiquitin-like protein conjugating enzyme activity
Isoenergetic transfer of a ubiquitin-like protein (ULP) from one protein to another molecule, usually another protein, via the reaction X-SCP + Y = Y-SCP + X, where both the X-SCP and Y-SCP linkages are thioester bonds between the C-terminal amino acid of SCP and a sulfhydryl side group of a cysteine residue.
Identifier: GO:0061650
Synonyms: small conjugating protein conjugating enzyme activity
Parent terms: is a ubiquitin-like protein transferase activity
Child terms with annotated genes: ubiquitin conjugating enzyme activity (35); Atg12 conjugating enzyme activity (1); ISG15 conjugating enzyme activity (1); NEDD8 conjugating enzyme activity (2); SUMO conjugating enzyme activity (1); UFM1 conjugating enzyme activity (1); Atg8-family conjugating enzyme activity (1)
